spectrosome
Homo sapiens, Harmonizome dataset COMPARTMENTS Text-mining Protein Localization Evidence Scores

A germline specific spherical organelle, rich in membrane skeletal proteins. Precursor to the fusome. (Gene Ontology, GO_0045170)

Set type: cellular component
Association: protein-cellular component associations from automated text-mining of biomedical literature
Measurement: association by text-mining

Genes (10):
PIWIL1 DSPP LGALS7 ANK1 SPTB SHH PRKN PCNA FTL FTH1
